Organism: Homo sapiens
Source: GenCC gene-disease validity submissions

Genes (1):
- CATSPER1 (cation channel sperm associated 1): limited (unknown, Labcorp Genetics (formerly Invitae)) PMID:19344877 PMID:21255775

Disease: spermatogenic failure 7
Identifier: MONDO:0013070
